Organism: Homo sapiens
Source: Harmonizome dataset GAD Gene-Disease Associations
Set type: disease
Association: gene-disease associations curated from genetic association studies
Measurement: genetic association by data aggregation from genome-wide association and other genetic association studies

Genes (7):
HK1, HFE, PRKAG2, TMPRSS6, TRAFD1, PRKCE, TSHZ2

Gene list: hemoglobin
